Organism: Homo sapiens
Source: ChEA3 tissue library, cervix
Content: genes co-expressed with the factor in samples of this tissue

Co-expressed genes (300):
IGLV1-36, RHCG, TGM1, ZBTB7C, KRT16, PRSS22, PIGR, IGHV1-3, RP11-43D4.2, CERS3, DSG3, IGHV1-69, APLNR, SERPINB13, A2ML1, AC136616.2, IGLV4-69, H4C13, GIMAP1-GIMAP5, IGHV5-51, MUC5AC, ADH7, BUB1B-PAK6, IGKV2-28, ADAD1P2,
VWA1, SH3TC1, ST14, RP11-34P13.16, TP73, CYP4Z1, S100A9, CRCT1, IGLV7-43, PADI3, FGFR3, SUSD4, TMPRSS4, LCN2, TNFRSF4, CCR8, H4C6, TMPRSS11A, IGHV1-24, MAP3K6, H3C11, IGLV10-54, C2CD4B, GRHL3, PKP1,
FUT3, SERPINB12, IGHV3-35, SLC10A6, BASP1P1, STAB1, HMGN1P36, IGHV3OR15-7, ZFHX3, SOX21, SALL3, IGLV7-46, IGHV3-64, CYP4X1, TTC22, CLDN4, BPIFB2, DTX2, KRT24, CASZ1, PGLYRP3, DUOX1, CLCA2, DTX2P1, CDCA4P2,
NOTCH3, NECTIN4, MOGAT2, TNFRSF18, SOWAHB, RP11-486B10.4, CRYBG2, IGHV3-15, ARHGAP27, PCP4L1, GAPDHP54, SERPINB3, LLNLF-173C4.2, SLC26A9, PPEF2, IGLV2-23, IGHJ3, PLEKHM1, FCGBP, PLLP, KRT15, HSPA7, AMN, RP11-427P5.2, ARHGEF10L,
NOTCH1, IGHA2, SFRP2, LY6D, DSC2, IGHV3-63, XAGE1A, LLNLF-176F2.1, KRT6B, RAPGEFL1, PLEKHG5, SDC1, IGLV5-45, IGLV2-18, ELOA3P, NEXMIF, BHLHE22, NANOGP2, TRH, LPA, ADAM8, RP11-569G9.7, AC233755.2, PLA2G4F, GPR15,
IGHJ2P, CD5, VANGL2, C1QC, GBP6, IGHV4-28, IGHV1-14, COL18A1, ESAM, IGKV3-15, ITPKC, NRSN1, RP3-509L4.3, IGHV3-33, GGT5, IGHV3-13, SIX6, IGHV3OR16-8, ZNF185, SPRR2C, TRAJ19, IQCF2, TRAJ7, SERPINB4, ZAP70,
IGHV3-66, TRBJ1-6, RP11-1094M14.8, PLCH2, SIT1, CALB2, EPHB3, TRAJ33, DUOXA1, ABCA13, CTD-2193P3.1, IGHV4-55, PML, IGHV2-5, TDRD5, DMRTA2, ARSH, NECTIN1, DBNL, IGLC2, EDN2, LSP1, IGLV9-49, SLC6A1, ALPK3,
IGHV3-72, IGHV3-23, PLEKHG7, TCF3P1, IGHV3-49, DOC2B, TMPRSS2, IGHG1, ADAMTS2, SDCBP2, ALOX12B, TRBJ1-5, PTP4A3, KDM4B, TRAJ29, LTB4R2, IGLV3-21, RAPGEF5, RP11-120K18.3, SIGLEC1, TRAJ3, CSF3, HSPG2, IGLV3-19, TOLLIP,
IFFO2, RP11-689E3.2, AKR1E2, MYO3A, RP11-293F5.8, IGHV3-7, TRBV9, EPS8L1, PADI1, IGHV1-58, IGHV1-18, PKP3, CD6, TMC8, FRMD8, APOL1, HEYL, SH3BP2, SPRR2A, LTB, EVPL, TRBV18, PPP1R16B, TRAJ10, TNRC18,
GRHL1, SLC37A2, IGHV4-34, IGHA1, SPRR1B, DYSF, CTSD, LAD1, SPINT1, RP11-231N9.1, C1QA, CEACAM21, GRAP2, TRAV23DV6, AKNA, RP11-400G3.5, MAPK13, IGHJ1, NLRC5, IGLV3-25, IGHG4, RP5-1050K3.3, KRT31, RP11-428I12.1, IGHV3-21,
ARID1A, BPIFB1, SPOCK2, PLXNB3, GPR174, TRBV19, IGLV1-40, PLXNA1, PGLYRP4, FAT2, EPHA2, ANO9, MUC6, STK40, IGHV3-62, SERPINA3, H6PD, KRT33A, ARHGAP23, WFDC2, SLC17A9, IGLV2-11, SLCO2B1, JMJD7-PLA2G4B, OR2I1,
PLEKHA7, IGHV3-75, E2F3P1, IGHV4-39, GPSM3, IGKV4-1, SPNS2, GFRA2, TRBV20-1, TRBJ1-4, TYMP, ADAMTS14, IGLV2-14, PER1, DOCK6, TBC1D10C, IGKV1D-27, UBA7, TPSD1, PDLIM4, LIMD2, EPG5, TRAV6, CX3CL1, CD82

Transcription factor: ZNF750 (zinc finger protein 750)
